Phenotype: increased pancreas apoptosis
Species: Mus musculus
Database: Mouse Genome Informatics, Mammalian Phenotype annotations of single-gene genotypes
Description: increase in the number of cells of the pancreas undergoing programmed cell death
Identifier: MP:0013220
Synonyms: increased pancreatic apoptosis
Parent terms: is a abnormal pancreas physiology; is a increased apoptosis

Genes whose perturbation gives this phenotype (3):
- Insm1 (insulinoma-associated 1): Insm1<tm1Cbm>/Insm1<tm1Cbm> PMID:16951258
- Manf (mesencephalic astrocyte-derived neurotrophic factor): Manf<tm1a(KOMP)Wtsi>/Manf<tm1a(KOMP)Wtsi> PMID:24726366
- Neurod1 (neurogenic differentiation 1): Neurod1<tm1Mjts>/Neurod1<tm1Mjts> PMID:9308961
